microRNA set: GO0015271 outward rectifier potassium channel activity
Species: Homo sapiens
Database: miEAA, miRWalk GO mature

microRNAs (6):
hsa-miR-9-5p hsa-miR-133a-3p hsa-miR-21-5p hsa-miR-124-3p hsa-miR-335-5p hsa-miR-26b-5p
